Organism: Rattus norvegicus
Source: Alliance of Genome Resources disease annotations
Evidence codes: IEA electronic annotation

Associated genes (1):
- Frem1 (Fras1 related extracellular matrix 1): implicated via orthology, IEA based on Frem1 (Mmu)

Disease: chromosome 9p deletion syndrome
A chromosomal deletion syndrome characterized by trigonocephaly, flattened occiput midface hypoplasia, long philtrum, prominent forehead, broad flat nasal bridge, anteverted nares, malformed external ears, hypertelorism, hypertonia, delayed psychomotor development and that has material basis in a contiguous gene deletion on the short arm of chromosome 9.
Identifier: DOID:0060732
Synonyms: 9p syndrome; Alfi syndrome; chromosome 9, monosomy 9p; Monosomy 9p; monosomy 9p syndrome
Parent terms: is a chromosomal deletion syndrome
